MED8 (Saccharomyces cerevisiae): relations recorded in curated interaction databases

MED8 interacts with ADA2 (IntAct) [PMID 16429126]; ALG3 (IntAct/BioGRID) [PMID 16554755]; CCR4 (BioGRID) [PMID 29158339]; EAF1 (IntAct) [PMID 16429126]; GPT2 (IntAct) [PMID 16554755]; MED1 (IntAct/BioGRID) [PMID 12468546, 15356001, 16263706, 16429126, 16554755, 18310102 and 3 more]; MED11 (IntAct/BioGRID) [PMID 11555651, 16263706, 16429126, 16554755, 18310102, 20154708 and 5 more]; MED4 (IntAct/BioGRID) [PMID 9420330, 9892641, 16263706, 16429126, 16554755, 24882805 and 2 more]; MED6 (IntAct/BioGRID) [PMID 9710620, 16263706, 16429126, 16554755, 20154708, 21725323 and 5 more]; MED7 (IntAct/BioGRID) [PMID 9420330, 11805826, 15356001, 16263706, 16429126, 16554755 and 3 more]; NAB2 (BioGRID) [PMID 19840948]; RPL18A (IntAct) [PMID 16429126]; RPL30 (IntAct) [PMID 16429126]; RPL35A (IntAct) [PMID 16429126]; RPS17B (IntAct) [PMID 16429126]; SGF29 (IntAct) [PMID 16429126]; SSA1 (IntAct) [PMID 19536198]; SSA2 (IntAct) [PMID 19536198]; YAP1 (IntAct) [PMID 16429126].
MED8 is in a complex with MED1 (IntAct) [PMID 14681455, 24550107]; MED11 (IntAct) [PMID 14681455, 24550107]; MED4 (IntAct) [PMID 14681455, 24550107]; MED6 (IntAct) [PMID 14681455, 24550107]; MED7 (IntAct) [PMID 14681455, 24550107].